Organism: Homo sapiens
Source: Enrichr library DisGeNET
Set type: genes associated with a disease
Resource: https://www.disgenet.org

Genes (204):
IL6, CD247, ACP3, MCM5, S100A9, TNF, ACVR2A, ATRAID, CENPH, PCNA, CXCL8, CDKN3, GSTM1, PSMD2, HPGDS, MMUT, MRPS30, HMGB1, LAMA3, CDKN1A, HLA-DQB2, PSMA1, METTL9, SERPINH1, ZNF582,
PIEZO1, SPZ1, CTDSPL, TLR7, MIB1, EGFR, CPVL, IDO2, TERC, CA9, IFNG, ITGA9, PEG3, IL2, TUSC2, FGFR2, FHIT, TP53BP1, ATM, THBS1, APOBEC3G, IL10, KDM4B, APC, SYCP3,
BCL2, PGR, FOXP3, GSTT1, FGF2, SLIT2, FN1, FBXW7, MAP2K5, CYP1A1, EXT1, SLC6A2, RP9, NFE2L2, SMOC1, TGFBR1, GEMIN4, GABPA, PRPF38B, MLVI4, TGFB1, PTGS2, SLC52A3, CFDP1, CD274,
SDHD, REG3A, FOXM1, MTR, PDAP1, RBM45, RAN, KEAP1, PPP1R2C, ENPEP, ADSS1, IDO1, CDC6, LAPTM4B, TWIST2, GNAO1, MTPAP, IFNA1, POU2F1, TNC, MMP2, PYCARD, MIR124-2, SIX1, BAX,
SLC22A1, IFNAR1, MKI67, ROBO1, LAMB2, VEGFA, LIPA, MMP9, MIR21, LGALS9, TP53, NME1, VCP, SEMA4A, PAX1, CACNA2D2, CMPK1, DNMT1, ESR2, GATA3, PPBP, IMP3, SLC6A5, CD44, CHEK1,
ROBO2, HAVCR2, HLA-DRB1, EI24, ASAP2, HRAS, MAL, LINC01191, NET1, TSPAN1, ERBB2, MAFIP, RASSF1, TLR3, BMI1, PPP2R1B, ANXA2, EZR, PAPOLA, MT-CO2, EPB41L3, CD86, ASAP1, MTRR, ALK,
BUB1, CD80, LPIN1, MTHFR, PIK3CA, CSF3, SEC14L2, AGT, MYC, TLR9, CYP2D6, CADM1, TERT, MBD2, STS, PDXP, TWIST1, NES, IFNAR2, ARID1A, TAP1, HLA-DQB1, MLH1, OR10A4, CFLAR,
TFPI, COMMD3-BMI1, BIRC5, CDKN2A, TLR4, EIF4G2, CCNA1, MET, KLRK1, UBE2B, CRISP2, IFNA13, IL1B, IGFBP5, STAT3, SERPIND1, POU4F2, PRSS55, PTCH1, IL7, POU4F1, PTEN, VHLL, SOX2, CMPK2,
RBBP4, KLRC4-KLRK1, ESR1, SEMA6A

Gene set: Cervical Intraepithelial Neoplasia
